Organism: Homo sapiens
Source: Enrichr library Rummagene signatures
Set type: gene sets mined from supplementary tables of open-access papers
Resource: https://rummagene.com/

Labelled down (114):
- MYO7A (myosin VIIA)
- CA3 (carbonic anhydrase 3)
- HOMER1 (homer scaffold protein 1)
- TMEM88 (transmembrane protein 88)
- LUM (lumican)
- MYMK (myomaker, myoblast fusion factor)
- METAP2 (methionyl aminopeptidase 2)
- NPNT (nephronectin)
- KATNAL2 (katanin catalytic subunit A1 like 2)
- LSR (lipolysis stimulated lipoprotein receptor)
- PSAT1 (phosphoserine aminotransferase 1)
- GMPR (guanosine monophosphate reductase)
- CXADR (CXADR cell adhesion molecule)
- WNT8B (Wnt family member 8B)
- FNDC5 (fibronectin type III domain containing 5)
- TMEM45B (transmembrane protein 45B)
- LIX1 (limb and CNS expressed 1)
- ACOX2 (acyl-CoA oxidase 2)
- COL6A3 (collagen type VI alpha 3 chain)
- RSBN1L (round spermatid basic protein 1 like)
- PTPRU (protein tyrosine phosphatase receptor type U)
- RAB11FIP4 (RAB11 family interacting protein 4)
- GPD2 (glycerol-3-phosphate dehydrogenase 2)
- BEX2 (brain expressed X-linked 2)
- NTAQ1 (N-terminal glutamine amidase 1)
- NECAB1 (N-terminal EF-hand calcium binding protein 1)
- WWC1 (WW and C2 domain containing 1)
- ARRB1 (arrestin beta 1)
- ANK2 (ankyrin 2)
- TUB (TUB bipartite transcription factor)
- SERPINI1 (serpin family I member 1)
- HIRA (histone cell cycle regulator)
- THBS4 (thrombospondin 4)
- REPS2 (RALBP1 associated Eps domain containing 2)
- PPARGC1B (PPARG coactivator 1 beta)
- TBX2 (T-box transcription factor 2)
- ALDOC (aldolase, fructose-bisphosphate C)
- OGDHL (oxoglutarate dehydrogenase L)
- GGT7 (gamma-glutamyltransferase 7)
- ANK1 (ankyrin 1)
- F13A1 (coagulation factor XIII A chain)
- FAHD2A (fumarylacetoacetate hydrolase domain containing 2A)
- NDRG2 (NDRG family member 2)
- RGS7BP (regulator of G protein signaling 7 binding protein)
- ABLIM1 (actin binding LIM protein 1)
- FXN (frataxin)
- NMNAT3 (nicotinamide nucleotide adenylyltransferase 3)
- WNK2 (WNK lysine deficient protein kinase 2)
- KAT6B (lysine acetyltransferase 6B)
- AMT (aminomethyltransferase)
- GOT1 (glutamic-oxaloacetic transaminase 1)
- MAN1A1 (mannosidase alpha class 1A member 1)
- KDR (kinase insert domain receptor)
- RAP1GAP (RAP1 GTPase activating protein)
- PTPRO (protein tyrosine phosphatase receptor type O)
- RASGRF2 (Ras protein specific guanine nucleotide releasing factor 2)
- SORL1 (sortilin related receptor 1)
- SLC19A1 (solute carrier family 19 member 1)
- ACSS3 (acyl-CoA synthetase short chain family member 3)
- NRXN3 (neurexin 3)
- DHRS11 (dehydrogenase/reductase 11)
- PLCG2 (phospholipase C gamma 2)
- CDKN1C (cyclin dependent kinase inhibitor 1C)
- ALDH7A1 (aldehyde dehydrogenase 7 family member A1)
- TNNC1 (troponin C1, slow skeletal and cardiac type)
- PLCE1 (phospholipase C epsilon 1)
- KLF3 (KLF transcription factor 3)
- DMKN (dermokine)
- GSTM4 (glutathione S-transferase mu 4)
- GLDC (glycine decarboxylase)
- BEX1 (brain expressed X-linked 1)
- GFAP (glial fibrillary acidic protein)
- MYO15B (myosin XVB)
- DGLUCY (D-glutamate cyclase)
- MTUS1 (microtubule associated scaffold protein 1)
- SORD (sorbitol dehydrogenase)
- DENND6A (DENN domain containing 6A)
- MYLIP (myosin regulatory light chain interacting protein)
- FGFR4 (fibroblast growth factor receptor 4)
- PELI1 (pellino E3 ubiquitin protein ligase 1)
- LMNB1 (lamin B1)
- CHSY3 (chondroitin sulfate synthase 3)
- ABI3BP (ABI family member 3 binding protein)
- FAHD2B (fumarylacetoacetate hydrolase domain containing 2B)
- SEMA6D (semaphorin 6D)
- MBOAT2 (membrane bound glycerophospholipid O-acyltransferase 2)
- PLEKHG1 (pleckstrin homology and RhoGEF domain containing G1)
- RAB20 (RAB20, member RAS oncogene family)
- KHDRBS3 (KH RNA binding domain containing, signal transduction associated 3)
- TAFA5 (TAFA chemokine like family member 5)
- TXNDC16 (thioredoxin domain containing 16)
- SIRT5 (sirtuin 5)
- ZNF423 (zinc finger protein 423)
- SLC35F3 (solute carrier family 35 member F3)
- CEND1 (cell cycle exit and neuronal differentiation 1)
- IGF2 (insulin like growth factor 2)
- ARHGAP42 (Rho GTPase activating protein 42)
- NPHP4 (nephrocystin 4)
- AFAP1L2 (actin filament associated protein 1 like 2)
- CYP1A2 (cytochrome P450 family 1 subfamily A member 2)
- HYAL1 (hyaluronidase 1)
- MRAP2 (melanocortin 2 receptor accessory protein 2)
- PCOLCE (procollagen C-endopeptidase enhancer)
- PDGFRB (platelet derived growth factor receptor beta)
- GHR (growth hormone receptor)
- TAC3 (tachykinin precursor 3)
- PHGDH (phosphoglycerate dehydrogenase)
- PSTPIP2 (proline-serine-threonine phosphatase interacting protein 2)
- DENND2A (DENN domain containing 2A)
- SYT13 (synaptotagmin 13)
- AQP1 (aquaporin 1 (Colton blood group))
- ATP6V0E2 (ATPase H+ transporting V0 subunit e2)
- SOBP (sine oculis binding protein homolog)
- AJAP1 (adherens junctions associated protein 1)

Gene set: PMC7198491-41598 2020 64311 MOESM5 ESM.xlsx-M5 - P0 V P2 Down-target Id
Study: PMC7198491
